# GO0048037 cofactor binding

Organism: Homo sapiens
Source: miEAA, miRWalk GO mature

microRNAs (57):
- hsa-miR-124-3p
- hsa-miR-1-3p
- hsa-let-7b-5p
- hsa-let-7e-5p
- hsa-miR-155-5p
- hsa-miR-320b
- hsa-miR-10b-5p
- hsa-miR-615-3p
- hsa-miR-423-3p
- hsa-miR-223-3p
- hsa-miR-93-5p
- hsa-miR-708-5p
- hsa-miR-93-3p
- hsa-miR-484
- hsa-miR-16-5p
- hsa-miR-324-5p
- hsa-miR-193b-3p
- hsa-miR-125b-5p
- hsa-miR-26a-5p
- hsa-miR-215-5p
- hsa-miR-203a-3p
- hsa-miR-183-5p
- hsa-miR-20a-5p
- hsa-miR-101-3p
- hsa-miR-192-5p
- hsa-miR-339-5p
- hsa-miR-324-3p
- hsa-miR-331-3p
- hsa-miR-425-5p
- hsa-miR-328-3p
- hsa-miR-296-3p
- hsa-miR-335-5p
- hsa-miR-10a-5p
- hsa-miR-769-3p
- hsa-miR-31-5p
- hsa-miR-23b-3p
- hsa-miR-29b-2-5p
- hsa-miR-361-5p
- hsa-miR-877-3p
- hsa-miR-19b-3p
- hsa-miR-17-5p
- hsa-miR-204-5p
- hsa-miR-26b-5p
- hsa-miR-18a-3p
- hsa-miR-130b-3p
- hsa-miR-23a-3p
- hsa-miR-1301-3p
- hsa-miR-149-5p
- hsa-miR-1229-3p
- hsa-miR-106b-3p
- hsa-miR-542-3p
- hsa-miR-30c-5p
- hsa-miR-1226-3p
- hsa-miR-30a-5p
- hsa-miR-10a-3p
- hsa-miR-92a-3p
- hsa-miR-148b-3p
